oxidative phosphorylation pathway
Rattus norvegicus, Rat Genome Database Pathway Ontology annotations

Oxidative phosphorylation is the coupling of the electron transport chain and the ATP biosynthetic pathways. The electron transfer chain generates an electrochemical gradient that drives the phosphorylation of ADP. Under certain circumstances the two may be uncoupled.

Identifier: PW:0001059
Parent terms: is a energy metabolic pathway; part of energy homeostasis pathway
Child terms with annotated genes: electron transport chain pathway (22)
Evidence codes: IEA electronic annotation

Genes annotated directly: IEA from KEGG (116):
Ndufb4, Ndufa12, Atp6v0e1, Ndufb9, Atp6v0d2, Ndufs7, Atp6v1f, Atp5f1e, Ndufa11, Atp6v0a1, Ndufa5, Ndufs1, Cox8a, Ndufb11, Ppa2, Ndufa8, Ndufa3, Atp5mc2, Atp6v1c1, Uqcrfs1, Atp5mc3, Cox7b, Uqcrc1, Cox15, Ndufs6-ps1,
Atp6ap1, Ndufa13-ps1, Atp6v1b1, Cox7a2l, Atp4b, Cyc1, Ndufb5, Atp5pd, Cox6b1, Cox7c, Atp6v0b, Atp5f1b, Ndufa10, Ndufs4, Ndufb6, Cox4i2, Sdha, Cox8b, Ndufa10l1, Ppa1, Ndufb3, Atp6v1e2, Atp5po, Ndufb7, Uqcrb,
Ndufa6, Cox6c, Cox7a2, Cox4i1, Atp5pf, Ndufv1, Ndufa1, Atp6v1g1, Atp5hl1, Ndufa7, Atp5mg, Atp6v1a, Atp5f1a, Atp4a, Cox17, Ndufv2, Cox11, Atp5mc1l2, Ndufb2, Ndufb4l3, Atp5f1d, Ndufa9, Cox6b2, Atp6v0a2, Atp5f1c,
Atp5pb, Sdhd, Lhpp, Ndufc2, Sdhc, Ndufab1, Atp6v0c, Ndufb4l1, Ndufb8, Atp6v1h, Atp6v0e2, Uqcrq, Ndufa2, Tcirg1, Atp6v1b2, Atp5me, Cox8c, Atp6v1c2, Atp6v1e1, Cox6a2, Atp5mc1, Cox6a1, Ndufv3, Ndufs3, Sdhb,
Ndufs2, Atp6v1g2, Ndufb10, Uqcrh, Ndufs8, Atp6v1d, Atp6v0a4, Coxfa4, Ndufs5, Cox7a2-ps2, Atp6v1g3, Cox5b, Uqcrc2, Atp6v0d1, Atp12a, Cox5a

Further genes annotated to more specific terms (8):
- Cycs (cytochrome c, somatic)
- Gapdh (glyceraldehyde-3-phosphate dehydrogenase)
- Gpd1 (glycerol-3-phosphate dehydrogenase 1)
- Gpd2 (glycerol-3-phosphate dehydrogenase 2)
- mt-Atp6 (ATP synthase 6, mitochondrial)
- mt-Co1 (cytochrome c oxidase I, mitochondrial)
- Slc25a4 (solute carrier family 25 member 4)
- Slc37a4 (solute carrier family 37 member 4)
